# ZFPM1 (zinc finger protein, FOG family member 1)

Organism: Homo sapiens
Source: ChEA3, ARCHS4 co-expression library
Content: the 300 genes whose expression follows the factor's most closely across public RNA-seq samples

Co-expressed genes (300):
STK11, RABL6, FBRSL1, TIGD5, ZNF865, DUS1L, RECQL4, FBRS, KCNH2, KAZALD1, FZR1, MED25, MSLNL, CDT1, EME2, WFIKKN1, PRR12, REXO1, ABHD17A, CIC, TNRC18, LRFN4, CAPN15, PPP6R1, BRICD5,
RAB11FIP3, RAB26, SLC2A4RG, SF3A2, MAP2K2, CSNK1D, ERF, ZNF276, JMJD8, ABCA7, ST3GAL2, LDB1, KLF16, TMEM259, P2RY11, KMT2B, PPDPF, DNM2, ZNF598, CSNK1G2, SCAF1, ZNF646, EPN1, RPL28, ZNF787,
MIDN, PCNX3, DNASE1L2, CACTIN, SREBF1, PKLR, ANK1, GRK6, SETD1A, CPSF1, NPRL3, RAVER1, SYMPK, ARHGDIA, HAGHL, DCAF15, MTA1, HDAC10, IER5L, CIMAP1B, MCRIP2, INTS1, GNB2, H1-10, DMPK,
UBALD1, KEL, PKD1P1, TGFB1, MAZ, E4F1, WASH6P, ERFE, ATXN2L, PIGQ, SCRIB, FAM117A, BTBD2, PIEZO1, PTOV1, PPP1R12C, IRF2BP1, ZMIZ2, RNF40, GLI4, UBALD2, JUND, SOX12, LENG8, CLASRP,
U2AF2, WDR81, UBTF, ZDHHC8, MLLT6, ULK1, GIGYF1, RBM38, KLF1, MAP2K7, MAP3K11, TMC6, SART1, AKT1S1, BCL9L, NOP53, HNRNPUL1, BBC3, PKMYT1, GRK2, ARHGEF1, PTPN23, HDAC7, DAZAP1, SNRNP70,
RNF225, HCFC1, BAG6, NDOR1, PRRC2A, CIZ1, ANAPC2, TMEM184A, OGFR, ATP6V0C, REPIN1, PGAP6, MICALL2, ZNF777, WDTC1, ANTKMT, SF1, HIRA, SSBP4, PKN1, EPOR, CBX4, CHERP, RAI1, SBNO2,
TAF10, FAM193B, GATAD2A, TCF3, KMT2D, NUP210, PRKCSH, EML3, PACS1, NCOR2, MARK2, SH3GLB2, MED16, INO80E, TELO2, TRIM41, HSF1, NELFB, MGAT4B, MBD3, H2AX, PPP1R9B, MROH6, PRR14, RAB43,
GSK3A, CSK, SBF1, SLC38A10, PBX2, SPTB, SAMD1, CENPB, TLE5, MOGS, TONSL, UPF1, RNF44, GGA3, FBXL19, CLCN7, CTDNEP1, OSBP2, ZBTB7B, GATA1, ZNF446, DOT1L, TRIM28, LMF2, SETD1B,
MZF1, EHBP1L1, PIK3R2, TRAF7, MIB2, POM121, TMUB1, SRRM2, TAL1, CLUH, AKT1, PHRF1, TFAP2A, TAOK2, CNOT3, ANKRD11, MAMDC4, PAQR4, GAK, WIZ, ZNF512B, BLVRB, PITPNM2, MLLT1, OR6L2P,
SIX5, INPPL1, TYK2, FOXP4, LONP1, SF3A1, SLC4A2, GSE1, PITPNM1, MKNK2, PABPN1, MAN2A2, MID1IP1, HNRNPL, NBEAL2, WASH5P, PRKD2, FAM53B, ZNF831, MXD4, TNK2, ATP2A3, ZNF768, SLC33A2, GTPBP6,
UBE2S, INF2, UBE2M, STRN4, UNC13D, ZBTB45, RNF126, GUCD1, MBD6, RNF187, SH3GL1, SPSB2, RFNG, HEXIM1, ZNF628, KDM5C, MAPK8IP3, CORO1B, RFX1, METRN, PLEKHH3, MNT, CPTP, ZNF653, LRCH4,
MAFK, WASH2P, UBAC1, CTU1, PPP1R16A, PELP1, DGKQ, ATN1, XAB2, POM121C, PGP, POLRMT, ARFGAP1, NACC1, PRR25, TEPSIN, CARMIL2, SIPA1, BRD9, TMC5, PGGHG, SAP25, MLXIP, MEPCE, CPOX
